Set: OVTOKO
Species: Homo sapiens
Database: Harmonizome dataset CCLE Cell Line Gene Mutation Profiles
Description: Human ovarian carcinoma cell line from clear cell adenocarcinoma. (BRENDA Tissue and Enzyme Source Ontology, BTO_0003499)
Set type: cell line
Association: gene-cell line associations by mutation of gene in cell line
Measurement: gene mutation by hybrid capture sequencing

Genes (93):
DLL1 GRK7 PRKAR1B MAST4 PAXIP1 MAPK14 MAPKBP1 FGFR4 SMURF2 SOX2 NFIA FN1 EGF NCAM1 MAML3 CTBP2 EDN1 AAK1 TEC FGFR3 CDC42BPA JUN PDE4DIP RELA LATS2
NFKB1 SACS CXCL12 DYRK1A ATRX GRIK1 ADAM28 CCNA2 ADGRG4 TTK PAX8 CLTCL1 TNNI3K PIK3C2G PIK3C2B CHD1 CACNB2 MYLK THBS3 AKAP9 MRTFA ILK ROBO2 HIF1A ERG
ADCK1 ARHGEF10 FANCA NR1H2 DCLK1 PRKCA CREBBP SIK1 TTN GRIA3 RUNX1 FLNA TMPO FER VEGFC FLI1 PDGFRA PRKDC CDKL3 ALS2 GRK3 MAP3K14 BCL11B NGFR KMT2C
USP6 ITPR2 NEK3 SPEN ACKR3 STK25 HSP90B1 ALK EPHA6 STK31 CAD RPS6KA5 TFDP1 AKAP12 NPRL2 PRDM16 PAX3 CEP43
